ZNF169 (zinc finger protein 169)
Homo sapiens, DoRothEA, low-confidence levels D and E

Confidence scale: A (highest, curated) to E (lowest, predicted from motifs or co-expression)

Confidence E, positive mode of regulation (278):
PTCD3, DIDO1, MITD1, SPNS1, MSS51, DHRS1, MTERF4, PTPN18, RSRP1, L3HYPDH, ALOX12, RABL2B, CXXC1, UQCC1, TAS2R4, MFSD2B, SETDB1, ZNF397, PUS7L, WDR33, TTC31, WDR11, MCM9, MCM3AP, PCF11,
ZNF765, C5orf63, PNN, ZNF793, CAD, ELMOD3, L3MBTL1, ZNF587, DDX17, CDK5RAP3, ZNF785, ZNF175, ADCY6, SLC35E2A, UBAP1L, ZNF141, IKBKB, TCHP, ENGASE, ZNF655, EIF2B1, BCL2L15, ZNF599, TRIM65, DMTF1,
RNPC3, LTO1, BBIP1, FAM219B, TMCO6, UQCC6, LUC7L3, ZNF540, MARCHF1, ZNF207, TYW5, SECISBP2, TRIM41, SKP2, C15orf40, CFAP44, SLC35E2B, WBP2NL, PHYKPL, PRR3, MED23, HCG27, TIGD1, GGA3, EPX,
DHODH, ZBED5, GTPBP3, ZNF700, PSME3IP1, STAG3, MED28, TEFM, LAT, ZFYVE27, THAP6, PAM16, AGBL3, ZNF518A, TRMT13, FCSK, ANKZF1, TRIM66, STRADA, SLF2, CDK5RAP1, ZNF707, CRAMP1, CEP43, C2orf68,
ZFP3, RBM45, FSAF1, TAS2R5, ANKMY1, CRYGS, PPWD1, HARS2, ZNF182, CEPT1, PABIR2, CACNG8, NEIL1, C12orf76, TBP, MDM4, DFFB, NEURL4, TMEM94, FBXO22, CREBZF, GLI4, HINFP, TRIM52, TMEM138,
RABL2A, ZNF7, RPAIN, COA1, PCGF3, ANAPC4, OSGEPL1, C8orf44, MTRF1, HEXIM2, SETD4, NISCH, NAPEPLD, ZNF440, FAM193B, DMAP1, ZNF621, ZFC3H1, TYK2, C15orf62, TUBGCP6, ZNF493, CDK13, CCDC39, ZNF605,
ZNF782, ATXN3, SPRYD4, ZNF133, ZNF783, ZXDC, ZBTB25, ZRANB2, JRK, SPIN3, LHX4, MUTYH, ALG10B, ANGEL2, AP1G2, ZNF124, CCDC14, ARHGEF1, NCBP3, INCA1, NOL12, NUDT13, SPATA25, OGT, RGL4,
CLK2, ZNF675, NFATC2IP, CARINH, XRCC3, ZNF302, KIN, ZNF665, LETMD1, NEU3, RELCH, MAPKAPK5, WDR73, TMEM161B, IRF3, FKBP15, TTC32, PDE6C, ZNF512, CAPN3, FCHSD1, ALKBH6, ZNF606, KCTD7, MRPL46,
USP49, ZNF789, ZNF738, UBE2G2, HNRNPA1L2, DDX55, ZNF816, ZNF701, C21orf58, ZNF224, ZC3H8, METTL3, MFSD8, TMEM260, LTB4R2, COQ6, TEX22, CPSF6, RWDD3, SFI1, SPIN2A, CCNL2, TRIM56, ZNF808, COPS7B,
DUSP28, COX19, CCNI2, VAMP1, SNX15, METTL17, PPP1R3E, ZNF345, TMEM63A, POLM, NUDT6, LRIG2, CEP164, TRAPPC2, FAM111A, ACSF3, ATAT1, EPM2AIP1, PWWP2A, CDAN1, SLC12A9, KHDC4, ZBTB26, STAT2, FAM24B,
TRMT10B, ZBTB48, ZNF333, DIP2A, SCLY, CATSPERH, MLLT6, EDRF1, NAA40, LENG8, TLR6, DYNLT2, ANAPC5, PGGHG, ARL17A, COA5, TTC13, ZNF594, WRAP73, TTLL3, POLG2, RGS17, ZNF226, TSSK4, MSANTD2,
S100PBP, KHDC1, NFRKB
